1-acylglycerophosphoethanolamine O-acyltransferase activity (GO:0106262)
Homo sapiens, miEAA, GO Annotations indirect mature

microRNAs (102):
hsa-let-7b-5p, hsa-miR-124-3p, hsa-miR-1273h-5p, hsa-miR-1275, hsa-miR-1306-5p, hsa-miR-1343-5p, hsa-miR-185-5p, hsa-miR-198, hsa-miR-218-5p, hsa-miR-24-3p, hsa-miR-3074-5p, hsa-miR-30b-3p, hsa-miR-30c-1-3p, hsa-miR-30c-2-3p, hsa-miR-3127-3p, hsa-miR-3149, hsa-miR-3150a-3p, hsa-miR-3175, hsa-miR-3178, hsa-miR-328-3p, hsa-miR-3606-3p, hsa-miR-3613-3p, hsa-miR-3667-3p, hsa-miR-3679-3p, hsa-miR-3689a-3p,
hsa-miR-3689b-3p, hsa-miR-3689c, hsa-miR-3714, hsa-miR-3910, hsa-miR-3977, hsa-miR-4257, hsa-miR-4282, hsa-miR-4284, hsa-miR-4291, hsa-miR-4297, hsa-miR-4300, hsa-miR-4306, hsa-miR-4310, hsa-miR-4325, hsa-miR-4327, hsa-miR-4477a, hsa-miR-4525, hsa-miR-4644, hsa-miR-4665-5p, hsa-miR-4719, hsa-miR-4722-3p, hsa-miR-4723-5p, hsa-miR-4762-5p, hsa-miR-4793-3p, hsa-miR-4794,
hsa-miR-496, hsa-miR-5010-5p, hsa-miR-5011-3p, hsa-miR-506-3p, hsa-miR-513a-3p, hsa-miR-513b-5p, hsa-miR-513c-3p, hsa-miR-515-5p, hsa-miR-519d-5p, hsa-miR-519e-5p, hsa-miR-548as-3p, hsa-miR-5581-5p, hsa-miR-5591-5p, hsa-miR-561-3p, hsa-miR-5695, hsa-miR-5698, hsa-miR-6069, hsa-miR-6090, hsa-miR-625-5p, hsa-miR-6499-5p, hsa-miR-664a-5p, hsa-miR-6726-5p, hsa-miR-6727-3p, hsa-miR-6731-5p, hsa-miR-6747-3p,
hsa-miR-6752-3p, hsa-miR-6756-3p, hsa-miR-6763-5p, hsa-miR-6779-5p, hsa-miR-6780a-5p, hsa-miR-6788-5p, hsa-miR-6800-3p, hsa-miR-6825-5p, hsa-miR-6826-3p, hsa-miR-6827-5p, hsa-miR-6847-5p, hsa-miR-6850-3p, hsa-miR-6868-3p, hsa-miR-6870-5p, hsa-miR-6885-3p, hsa-miR-7111-5p, hsa-miR-7113-3p, hsa-miR-7157-5p, hsa-miR-7974, hsa-miR-7977, hsa-miR-8085, hsa-miR-8485, hsa-miR-874-5p, hsa-miR-887-5p, hsa-miR-920,
hsa-miR-939-5p, hsa-miR-98-5p
